18S rRNA cytidine N-acetyltransferase activity
Gallus gallus, Gene Ontology annotations

Catalysis of the reaction: a cytidine in 18S rRNA + acetyl-CoA + ATP + H2O = an N(4)-acetylcytidine in 18S rRNA + ADP + phosphate + CoA + H+.

Identifier: GO:1990883
Parent terms: is a N-acetyltransferase activity; is a catalytic activity, acting on a rRNA
Aspect: molecular function
Evidence codes: IBA biological aspect of ancestor

Genes annotated directly (1):
- NAT10 (N-acetyltransferase 10): enables, IBA
